Set: stratum intermedium
Species: Homo sapiens
Database: Harmonizome dataset TISSUES Text-mining Tissue Protein Expression Evidence Scores
Description: The stratum intermedium in a developing tooth is a layer of two or three cells between the inner enamel epithelium and the newly forming cells of the stellate reticulum. This layer, along with the inner enamel epithelium, is responsible for the tooth enamel formation. It is a part of the dental (enamel) organ. (BRENDA Tissue and Enzyme Source Ontology, BTO_0005009)
Set type: tissue
Association: protein-tissue associations from automated text-mining of biomedical literature
Measurement: association by text-mining

Genes (66):
AMELY, AMELX, PTCH2, MMP20, PPA1, ALPG, ALPL, ALPP, CEBPZ, DNAH8, ENAM, CELSR1, MTNR1A, FZD3, NELL1, NECTIN1, BARX1, PERP, SLC20A2, PTPRF, CRABP1, DPP7, SHH, ATG12, FHL2,
BCL11B, FGF4, GLI1, PAX9, SPARC, PDPN, BCAN, FMOD, AMBN, NCAN, GJA1, KITLG, CD44, ACP3, STAT2, KRT10, ATG7, LORICRIN, RBP1, PDLIM7, TYK2, TIMP2, EPHA4, NT5E, AQP5,
RDX, ATG5, STAT1, SMO, NOTCH2NLA, NOTCH2, CDH1, JAK3, PCNA, SP6, MSX2, SERPINB6, MSN, FGF10, JAK2, CSN3
